Organism: Homo sapiens
Source: ChEA3 tissue library, innate immunity
Content: genes co-expressed with the factor in samples of this tissue

Co-expressed genes (300):
SESTD1, RAB12, SPAG9, CDC42EP4, ADM, CPNE8, CPEB2, ZCCHC14, UBTD2, ARMCX1, USP42, SAMD4A, HIVEP2, NAB1, TRIM36, ACVR1B, CSRNP2, PALS1, MPZL1, FZD6, MTMR9, KBTBD2, PFKFB3, ZHX2, MAMLD1,
AIDA, RAPGEF2, PRDM8, RB1CC1, SOCS3, CLIC4, TMEM63B, SNN, PELI1, DLL1, TNFAIP1, DYRK3, MAP4K5, ARL5B, CCSER2, LSS, FMR1, TNFAIP3, RASSF8, SLC6A8, SLCO3A1, TAB3, ZBTB5, WASL, SAV1,
DENND5A, BIRC2, ZNF654, CSRP2, HDX, BAALC, PANX1, OPTN, SOD2, KHDRBS3, FSD1L, TPBG, RYBP, ELOVL7, GRB10, GFPT2, CDKN2B, TP53BP2, PNPLA8, LPCAT1, TIPRL, ZBTB43, NAA30, CH17-472G23.4, THAP2,
FEM1C, TNIP3, NOCT, PPP1R15B, PTGS2, FJX1, CYRIA, CCNJ, SEMA3A, TLE4, B4GALT5, DUSP8, GLIS3, IL10, PPP4R2, ARRDC3, TIPARP, SPATA13, IL7, FERMT2, ABTB2, ZNF189, PTX3, C22orf23, TRAF3IP2,
MB21D2, DUSP16, PEX5, ZBTB10, RPS6KC1, PPP2CB, RIPOR3, TSC22D2, WTAP, DDIT4, ELK1, RBMXL1, TNFSF9, HSPA13, GPBP1, EPC2, MAP3K8, HES1, STX12, CCDC117, ATP2C1, RND1, ATXN7L1, PTP4A1, SLAMF7,
NAMPT, NCK2, STAT4, GRAMD2B, RIPK1, ABHD17C, GPR132, MEFV, TXNDC16, RHOU, GTF2A1, ZDHHC9, TRIP10, CGGBP1, PTGES3P1, PALM2AKAP2, HPCA, HK2, RNF19B, RBM17, SSTR2, TCF7L1, CFAP99, EHD1, GJB2,
BACH1, CCDC82, ICAM1, ZC3H12A, FNIP2, ARFGAP3, AMOTL2, N4BP2L1, BTBD7, SLAMF1, ASTL, BRAF, RABGEF1, FXYD6, FOSL2, TP53INP2, IL1RN, RNF11, NEDD4L, LRP12, CASP5, DNAJB6, FKTN, EREG, CABLES2,
TRAF1, NIPAL4, AC112198.1, ACOD1, IRAK2, IL1R1, NXN, PNRC1, BMPR2, MAP4K4, NEURL3, GPRC5A, CCL4, OASL, SPSB1, FRS2, RAB21, DNAJC6, NFKBIA, NKX3-1, RDX, DNAJC25, UBE2E1, IL15RA, TNFAIP8,
RBM7, DUSP2, CALM1, ADORA2A, UBE2H, ZNRF1, GTPBP1, MMAA, SMAD4, FAM107B, RNF146, MFHAS1, TMEM185B, PIK3CA, IL27, MAML2, BRD1, RHCG, STRN3, ADA, KDM7A, RP11-603B24.2, AGTR1, TSPAN14, ITPKC,
PTPN1, EPG5, VIM, BRWD3, CLIP1, TNIP1, LMLN, REV3L, STAT3, ACTN2, HS3ST3B1, STK24, GCH1, PLAAT1, DCP1A, CDC37L1, ITGB8, DNAJB9, GCNT4, CEMIP2, TJP2, CCL4L2, ADSS2, GALNTL6, PIM1,
DSTYK, CFHR3, PDE4B, TMEM252, FAM177A1, BASP1, MICALL1, TENT4A, GADD45B, CA13, TANC1, RBBP8, STARD3NL, RELA, KLF5, PRSS23, STRIP2, MARCHF5, CTD-3088G3.8, CKB, BTG3, RAB22A, NCS1, MAP3K10, DDX3Y,
TSLP, LRRFIP2, GOLGA4, RNF122, RNF2, CRY1, DDX60L, KLF9, MIA3, ARL13B, SAMD8, CLCF1, HES4, RAB3GAP1, SMIM3, RASL11A, IPMK, HECW2, SPAG1, PLSCR4, OXSR1, TNF, GRAMD1A, FNDC11, TLE1

Transcription factor: FOXO3 (forkhead box O3)
